# Highly expressed in Smooth muscle cell bladder

Organism: Homo sapiens
Source: miEAA, Cellular miRNAome Highly expressed mature

microRNAs (10):
- hsa-let-7f-5p
- hsa-miR-22-3p
- hsa-let-7a-5p
- hsa-miR-27a-3p
- hsa-miR-21-5p
- hsa-miR-127-3p
- hsa-miR-26a-5p
- hsa-miR-100-5p
- hsa-miR-143-3p
- hsa-miR-191-5p
